Steroid biosynthesis
Homo sapiens, miEAA, KEGG mature

microRNAs (430):
hsa-let-7a-3p, hsa-let-7a-5p, hsa-let-7b-3p, hsa-let-7b-5p, hsa-let-7d-5p, hsa-let-7e-5p, hsa-let-7f-1-3p, hsa-miR-100-3p, hsa-miR-101-3p, hsa-miR-101-5p, hsa-miR-103a-3p, hsa-miR-106a-5p, hsa-miR-106b-5p, hsa-miR-107, hsa-miR-10a-5p, hsa-miR-10b-5p, hsa-miR-1178-5p, hsa-miR-1180-5p, hsa-miR-122-3p, hsa-miR-1224-3p, hsa-miR-1227-3p, hsa-miR-124-3p, hsa-miR-1247-3p, hsa-miR-1250-3p, hsa-miR-125b-5p,
hsa-miR-1260a, hsa-miR-1260b, hsa-miR-1268a, hsa-miR-1268b, hsa-miR-1273h-5p, hsa-miR-1278, hsa-miR-128-3p, hsa-miR-1285-3p, hsa-miR-1292-5p, hsa-miR-1299, hsa-miR-1301-3p, hsa-miR-1303, hsa-miR-130a-3p, hsa-miR-130b-3p, hsa-miR-130b-5p, hsa-miR-1321, hsa-miR-140-3p, hsa-miR-144-5p, hsa-miR-146a-5p, hsa-miR-146b-5p, hsa-miR-148a-3p, hsa-miR-149-3p, hsa-miR-149-5p, hsa-miR-153-5p, hsa-miR-155-5p,
hsa-miR-15b-5p, hsa-miR-16-5p, hsa-miR-17-5p, hsa-miR-181a-5p, hsa-miR-181b-5p, hsa-miR-181c-5p, hsa-miR-181d-5p, hsa-miR-182-5p, hsa-miR-1827, hsa-miR-186-5p, hsa-miR-18a-3p, hsa-miR-190a-3p, hsa-miR-191-5p, hsa-miR-1910-3p, hsa-miR-192-5p, hsa-miR-193b-3p, hsa-miR-196a-3p, hsa-miR-196a-5p, hsa-miR-1972, hsa-miR-1976, hsa-miR-19a-3p, hsa-miR-19b-3p, hsa-miR-200c-5p, hsa-miR-203b-3p, hsa-miR-205-5p,
hsa-miR-20a-5p, hsa-miR-20b-5p, hsa-miR-2115-3p, hsa-miR-214-5p, hsa-miR-215-5p, hsa-miR-218-5p, hsa-miR-219b-3p, hsa-miR-223-3p, hsa-miR-2276-5p, hsa-miR-23b-3p, hsa-miR-24-3p, hsa-miR-2467-3p, hsa-miR-2681-3p, hsa-miR-2681-5p, hsa-miR-2682-5p, hsa-miR-26b-5p, hsa-miR-27a-3p, hsa-miR-27b-3p, hsa-miR-298, hsa-miR-300, hsa-miR-301a-3p, hsa-miR-301b-3p, hsa-miR-302f, hsa-miR-3074-3p, hsa-miR-30a-5p,
hsa-miR-30b-3p, hsa-miR-30c-1-3p, hsa-miR-30c-2-3p, hsa-miR-31-5p, hsa-miR-3120-3p, hsa-miR-3122, hsa-miR-3123, hsa-miR-3125, hsa-miR-3133, hsa-miR-3160-3p, hsa-miR-3161, hsa-miR-3165, hsa-miR-3187-5p, hsa-miR-3190-5p, hsa-miR-3192-5p, hsa-miR-324-3p, hsa-miR-335-3p, hsa-miR-335-5p, hsa-miR-340-5p, hsa-miR-34a-5p, hsa-miR-34b-5p, hsa-miR-3605-5p, hsa-miR-3606-3p, hsa-miR-3612, hsa-miR-3614-5p,
hsa-miR-363-5p, hsa-miR-3658, hsa-miR-3664-3p, hsa-miR-3666, hsa-miR-3667-5p, hsa-miR-3670, hsa-miR-3671, hsa-miR-3672, hsa-miR-3675-3p, hsa-miR-3679-3p, hsa-miR-3688-3p, hsa-miR-3689a-3p, hsa-miR-3689b-3p, hsa-miR-3689c, hsa-miR-3692-3p, hsa-miR-374b-3p, hsa-miR-377-5p, hsa-miR-381-3p, hsa-miR-382-3p, hsa-miR-383-3p, hsa-miR-3911, hsa-miR-3913-5p, hsa-miR-3916, hsa-miR-3919, hsa-miR-3926,
hsa-miR-3929, hsa-miR-3944-5p, hsa-miR-3945, hsa-miR-3973, hsa-miR-3977, hsa-miR-410-3p, hsa-miR-421, hsa-miR-425-5p, hsa-miR-4251, hsa-miR-4252, hsa-miR-4253, hsa-miR-4257, hsa-miR-4258, hsa-miR-4262, hsa-miR-4269, hsa-miR-4270, hsa-miR-4277, hsa-miR-4279, hsa-miR-4280, hsa-miR-4284, hsa-miR-4290, hsa-miR-4295, hsa-miR-4307, hsa-miR-4311, hsa-miR-4317,
hsa-miR-4328, hsa-miR-4329, hsa-miR-4433a-3p, hsa-miR-4438, hsa-miR-4441, hsa-miR-4453, hsa-miR-4466, hsa-miR-4471, hsa-miR-4473, hsa-miR-4478, hsa-miR-4487, hsa-miR-4493, hsa-miR-4496, hsa-miR-449c-5p, hsa-miR-450a-1-3p, hsa-miR-4514, hsa-miR-451b, hsa-miR-452-5p, hsa-miR-4538, hsa-miR-454-3p, hsa-miR-455-3p, hsa-miR-4643, hsa-miR-4649-3p, hsa-miR-4650-5p, hsa-miR-4658,
hsa-miR-4659a-3p, hsa-miR-4659b-3p, hsa-miR-4660, hsa-miR-4666a-3p, hsa-miR-4666b, hsa-miR-4671-3p, hsa-miR-4676-3p, hsa-miR-4682, hsa-miR-4684-5p, hsa-miR-4692, hsa-miR-4694-3p, hsa-miR-4695-5p, hsa-miR-4715-3p, hsa-miR-4719, hsa-miR-4722-3p, hsa-miR-4722-5p, hsa-miR-4728-5p, hsa-miR-4729, hsa-miR-4739, hsa-miR-4740-3p, hsa-miR-4742-3p, hsa-miR-4742-5p, hsa-miR-4746-3p, hsa-miR-4747-5p, hsa-miR-4753-3p,
hsa-miR-4753-5p, hsa-miR-4756-5p, hsa-miR-4766-3p, hsa-miR-4768-3p, hsa-miR-4768-5p, hsa-miR-4786-5p, hsa-miR-4793-3p, hsa-miR-4796-3p, hsa-miR-484, hsa-miR-485-5p, hsa-miR-486-3p, hsa-miR-488-3p, hsa-miR-495-3p, hsa-miR-498-5p, hsa-miR-5008-3p, hsa-miR-500a-3p, hsa-miR-5047, hsa-miR-508-5p, hsa-miR-5088-5p, hsa-miR-5093, hsa-miR-510-3p, hsa-miR-510-5p, hsa-miR-511-5p, hsa-miR-512-5p, hsa-miR-513a-3p,
hsa-miR-513b-5p, hsa-miR-513c-3p, hsa-miR-5189-5p, hsa-miR-5196-5p, hsa-miR-519a-3p, hsa-miR-519b-3p, hsa-miR-519c-3p, hsa-miR-519d-3p, hsa-miR-520g-3p, hsa-miR-520h, hsa-miR-526b-3p, hsa-miR-532-3p, hsa-miR-541-5p, hsa-miR-548a-5p, hsa-miR-548ab, hsa-miR-548ac, hsa-miR-548ad-5p, hsa-miR-548ae-3p, hsa-miR-548ae-5p, hsa-miR-548ah-3p, hsa-miR-548aj-3p, hsa-miR-548ak, hsa-miR-548am-3p, hsa-miR-548am-5p, hsa-miR-548ap-5p,
hsa-miR-548aq-3p, hsa-miR-548aq-5p, hsa-miR-548ar-5p, hsa-miR-548as-5p, hsa-miR-548at-5p, hsa-miR-548au-3p, hsa-miR-548au-5p, hsa-miR-548av-5p, hsa-miR-548ay-5p, hsa-miR-548b-5p, hsa-miR-548bb-3p, hsa-miR-548bb-5p, hsa-miR-548c-5p, hsa-miR-548d-3p, hsa-miR-548d-5p, hsa-miR-548h-3p, hsa-miR-548h-5p, hsa-miR-548i, hsa-miR-548j-3p, hsa-miR-548j-5p, hsa-miR-548k, hsa-miR-548l, hsa-miR-548o-5p, hsa-miR-548s, hsa-miR-548w,
hsa-miR-548x-3p, hsa-miR-548y, hsa-miR-548z, hsa-miR-550a-3p, hsa-miR-556-3p, hsa-miR-558, hsa-miR-5586-5p, hsa-miR-559, hsa-miR-561-3p, hsa-miR-5681a, hsa-miR-5688, hsa-miR-5690, hsa-miR-5696, hsa-miR-578, hsa-miR-579-3p, hsa-miR-582-5p, hsa-miR-583, hsa-miR-584-3p, hsa-miR-589-5p, hsa-miR-595, hsa-miR-599, hsa-miR-603, hsa-miR-607, hsa-miR-6083, hsa-miR-6086,
hsa-miR-612, hsa-miR-6128, hsa-miR-615-3p, hsa-miR-636, hsa-miR-642a-5p, hsa-miR-6499-3p, hsa-miR-650, hsa-miR-6500-3p, hsa-miR-6501-3p, hsa-miR-6504-3p, hsa-miR-6511a-5p, hsa-miR-6512-3p, hsa-miR-6513-5p, hsa-miR-6514-3p, hsa-miR-6516-5p, hsa-miR-654-3p, hsa-miR-655-5p, hsa-miR-661, hsa-miR-664b-3p, hsa-miR-665, hsa-miR-6715b-5p, hsa-miR-6720-5p, hsa-miR-6727-3p, hsa-miR-6737-3p, hsa-miR-6745,
hsa-miR-6747-3p, hsa-miR-675-5p, hsa-miR-6753-5p, hsa-miR-6754-5p, hsa-miR-6758-5p, hsa-miR-676-5p, hsa-miR-6771-3p, hsa-miR-6778-3p, hsa-miR-6779-5p, hsa-miR-6780a-5p, hsa-miR-6780b-3p, hsa-miR-6785-5p, hsa-miR-6788-5p, hsa-miR-6790-5p, hsa-miR-6799-5p, hsa-miR-6801-5p, hsa-miR-6808-5p, hsa-miR-6811-3p, hsa-miR-6826-3p, hsa-miR-6833-3p, hsa-miR-6847-3p, hsa-miR-6847-5p, hsa-miR-6849-3p, hsa-miR-6852-5p, hsa-miR-6853-5p,
hsa-miR-6854-5p, hsa-miR-6856-5p, hsa-miR-6859-5p, hsa-miR-6860, hsa-miR-6862-5p, hsa-miR-6864-3p, hsa-miR-6875-3p, hsa-miR-6882-3p, hsa-miR-6883-5p, hsa-miR-6884-5p, hsa-miR-6889-3p, hsa-miR-6892-3p, hsa-miR-6893-5p, hsa-miR-6894-3p, hsa-miR-7-1-3p, hsa-miR-7-2-3p, hsa-miR-7-5p, hsa-miR-7106-5p, hsa-miR-711, hsa-miR-7113-5p, hsa-miR-7114-3p, hsa-miR-7151-3p, hsa-miR-7153-5p, hsa-miR-7156-3p, hsa-miR-7157-3p,
hsa-miR-7158-3p, hsa-miR-7160-5p, hsa-miR-744-5p, hsa-miR-760, hsa-miR-764, hsa-miR-766-3p, hsa-miR-769-5p, hsa-miR-7703, hsa-miR-7705, hsa-miR-7849-3p, hsa-miR-7977, hsa-miR-8054, hsa-miR-8059, hsa-miR-8066, hsa-miR-8077, hsa-miR-8485, hsa-miR-873-3p, hsa-miR-875-3p, hsa-miR-887-5p, hsa-miR-890, hsa-miR-892c-3p, hsa-miR-92a-3p, hsa-miR-93-3p, hsa-miR-93-5p, hsa-miR-940,
hsa-miR-944, hsa-miR-9500, hsa-miR-98-3p, hsa-miR-98-5p, hsa-miR-99a-5p
